PMC2785474__F2
Homo sapiens, Harmonizome dataset PFOCR Pathway Figure Associations 2024

TLR signaling (an example in macrophages and dendritic cells) (Pathway Figure Optical Character Recognition, )

Study: PMC2785474
Link: https://pfocr.wikipathways.org/figures/PMC2785474__F2.html
Set type: pathway
Association: protein-pathway associations extracted from figures in published literature
Measurement: association by literature curation

Genes (18):
IRAK1, IRAK2, IRAK4, IRF3, IRF7, MYD88, TBK1, TIRAP, TLR1, TLR2, TLR3, TLR4, TLR5, TLR6, TLR7, TLR9, TRAF3, TRAF6
